intermediate stratum of THyB-D
Mus musculus (genes given as human orthologs), Harmonizome dataset Allen Brain Atlas Adult Mouse Brain Tissue Gene Expression Profiles

Set type: tissue
Association: gene-tissue associations by differential expression of gene across tissues
Measurement: gene expression by in situ hybridization

High expression (976):
ENTPD1, PCYOX1, RPN2, ESYT3, NR5A1, RNF138, TOMM20, SERPINA3, MRGPRX2, DDX55, ERP29, CFD, ETS2, FEZF1, ZFP64, WASHC4, ZSCAN10, TUB, RABL2A, ADAMTS1, AGRP, DDX39B, TMEM248, POMC, CD8B,
GLOD5, GATC, CBX5, RCCD1, PRKD3, FAM217A, CLBA1, ANAPC5, FZD5, BRWD1, TUBG2, ZNF8, SSH3, S100PBP, RPL5, NT5DC2, SSBP4, RPN1, LARS2, TAF9B, CAMSAP1, USP11, ISL1, ATOH1, TP53RK,
OPRL1, PLAGL1, DISP3, KANSL1, HNRNPD, CDHR2, GPR35, ALOX12B, AMIGO2, CSTA, CSPG5, TXNDC5, RRH, SND1, ATG16L2, BARX2, DNAJC11, POLDIP3, VTI1B, MORN1, TRIP4, COQ8B, MEOX2, RPS19, GTF2H2,
STARD3NL, C14orf119, RPS7, CFAP418, EXOSC7, SGPP1, KEAP1, RPS25, PRPSAP1, ANKS6, FRZB, MAJIN, GPS1, SETDB2, GRHL2, ARHGDIA, PCSK1N, NUP58, NPY1R, NXF1, ACP2, GSTP1, GSTZ1, SET, DCAF12,
HEATR1, NLRP5, ARHGAP36, ZDHHC20, TEAD2, CRX, MYO1F, SDC4, AFF4, N4BP2L1, MTM1, TNRC6A, CRABP1, MCFD2, CORO1C, RNPS1, ABCC9, EARS2, ASB4, RIPK3, P3H3, DHCR7, TMBIM6, SMC5, BRD1,
SEZ6L, PRPSAP2, OXNAD1, CTSS, PLXNC1, EMC3, MLC1, RPS15, SLC5A2, RPS21, PARP8, MKLN1, HEMGN, TOP3B, PKD1L1, GOLGA5, DIO2, SLC2A4, PGR, FCRLA, ALOX12, CAAP1, MKNK1, GPR85, VIL1,
OTP, KCNK2, SWI5, ALPK3, DYNC2H1, IL17RE, POPDC1, SPTLC3, MBOAT7, TMEM179, CUL7, KISS1R, SPINT2, MANSC1, RP1L1, NOP56, PCTP, PRPF3, HOXD10, UGT2B10, NPY, EIF3M, FBXO10, P2RY6, TARS1,
VMA22, SLC6A6, CELSR3, GNB2, HOOK3, ANAPC4, PPCDC, GTF2I, TIMCC, LSM14A, SLC22A13, DDX19B, MAIP1, STAT3, TMEM209, ISYNA1, CDH2, MAEL, FOXJ3, ADISSP, TOM1, ISLR, C9orf152, VSIR, SLC26A8,
XPC, MTIF2, MCM3AP, GNPAT, HERC1, USP27X, EIF4A3, ATG10, CCDC8, ASCC2, NAB2, FAM193A, GARNL3, PEG10, GCC1, COG2, PLEKHA3, GTF2H1, ZNF346, NIT2, ORMDL3, AGL, RAB27A, P3H4, DAAM1,
TOR1A, LRRC45, PECR, NSUN2, VPS11, CHD2, PNMA8B, TNPO3, C19orf53, BRD3, GPX3, CRYBG2, LTF, MARCO, VPS53, MAPKAPK5, RHBDD2, ENTPD6, ADCYAP1, AADAT, GGA2, FAM32A, ZMYM4, GPRASP3, DCLRE1B,
PTPRN, CMBL, SLIT2, TNPO1, SMTN, VPS37C, ADCY6, RETN, AIMP2, TMEM190, SST, RNH1, CCN4, KLK3, PDIK1L, C12orf56, SSR1, EIF3I, TRIM28, TMEM107, G6PC1, UCK2, GRAMD1A, PHTF2, MORF4L2,
HES1, KIF17, NXPE2, SPINT1, ITK, KCNV2, GALNT1, NUBP2, UBE2Q2, CNOT6L, SIX1, RPS12, EIF4E3, NIPSNAP3A, GPC3, PAK3, RPP21, COLEC11, RESP18, TMEM176A, TOMM6, CRTC3, ENO4, SGCE, F3,
B4GALT3, VAT1, SLAMF1, ADGRL2, RPS26, CLRN3, FNDC9, ARR3, ZCCHC18, SLC5A3, CSNK1E, GUCD1, TAS2R40, CUL4A, ALDH9A1, TAPBPL, MYG1, SSR3, ZHX1, TFCP2, AXL, PLSCR1, RNF180, TOP3A, PLCD1,
GPC4, CPNE3, TMEM161B, COPZ1, PAPSS1, GET1, KMT5C, TCEA2, PLIN5, UTF1, CMTR1, LANCL1, EFNA5, REXO2, HACD4, SYNGR3, TDRD3, TSLIG3B, RNF139, LGALS2, PARP9, CAV3, AHCY, MARS1, PRKCSH,
FKBP6, DDRGK1, CCDC15, STARD7, ATPAF2, LRPAP1, RCAN1, MATCAP2, NAA80, BCL2L14, KPRP, GGCX, VPS13C, BMP15, PODXL2, LRRC40, AGPAT5, FIBP, SDC2, ERP44, ITIH3, TMED4, CIAO1, ZMYM5, TMPRSS11D,
MYL12B, PLAC8L1, QRFP, FOXB1, MAGEL2, ALKBH3, KISS1, ISCA1, SELPLG, CHD4, SPTSSB, VAV1, IFIT1B, MESD, BLCAP, C2orf68, CA8, RPL30, STAT5B, BAIAP2L2, SPEF2, HES7, USE1, CPA1, GTSE1,
TMEM9, KMO, DNAAF2, CITED1, MPO, PPP1R9A, HYAL1, KIF15, DNASE2, MTMR10, LRRD1, SENP7, LZTFL1, SYT5, LGALS8, PCDHB2, LRRC8D, DPH6, AARSD1, HDAC6, CD86, AR, TUT1, CIZ1, KHDRBS2,
NGB, RAX, DLX1, TXNDC11, CD200, HAUS8, USP1, ZFYVE27, GCA, GPR149, LAMA4, ERLIN2, RECQL5, TMEM175, TSLIG2, IGF2BP1, TRMT2A, CCDC138, MKI67, MOV10, ARMC10, PRRC2B, FBP1, CACNA2D1, SMTNL2,
RPL3L, GNAI2, CYP26A1, LMAN1L, ANKRD10, MARVELD3, SPATS2, GNL2, AP4M1, RPS6KA6, NOL3, UGT1A3, GALNT16, DPH7, ALKBH8, SAV1, SELL, TMEM35A, OSGEP, WDPCP, MYOZ1, DDX5, NCK2, DPM3, MMP7,
MRPL32, ESR1, GK2, OMP, CYBB, RPS24, ACCS, NUCB2, ACSL1, CXCL10, PDIA3, ZC2HC1B, RNF121, SPEM2, MIER2, CENPQ, TMEM176B, NXN, MPZL2, SPRYD4, FASTKD4, MDFI, MGAT1, ZNF263, MOSMO,
IL13RA1, C11orf91, DLK1, CDKN2C, CYB5B, TM9SF1, TRO, CDC73, RTL5, GDPGP1, TRAPPC5, RFC4, TEX9, ILKAP, MPG, DDOST, DONSON, SPATA24, NPDC1, GRB10, ACP3, TBC1D10C, CLDN22, MASP2, IL4,
APPBP2, BCL2L10, CYB561D2, C1GALT1, FBLIM1, MEST, LIN28B, CASTOR1, BTG3, PPP4C, GDPD2, N4BP2L2, RYBP, CPSF4, ME2, IDO1, RIPPLY3, RANGAP1, CLDN4, IRF1, CCL2, GRHL1, MRPS23, REV3L, HSD3B7,
FADS1, MEPCE, TTC24, EPYC, VKORC1, RPL10, HDC, SFPQ, MRPS5, FGFR3, PDZRN4, ARL6, LIN7C, ULK3, TSR3, NEU3, NR3C1, JAM2, DERA, ZFYVE19, GAL, CMTM4, SPMAP2, PRSS50, ODAD4,
ZG16, MTRF1L, GCNT1, N4BP1, THAP1, MAP3K19, AS3MT, PCDHB14, PCSK1, NLRX1, MLANA, SULT1C3, LMAN2L, NYNRIN, ATIC, EGF, B3GALNT1, HBS1L, PRR5, SLC25A32, DYRK1B, NME8, ZMYM3, LONRF3, TMEM220,
ANXA13, RPL35A, SNX3, IL17B, DNAJC17, ARMC8, IFT81, DNAH1, FBXO8, CXCL17, MFAP2, EP300, RAD51B, ANKS4B, CCDC77, MAGEB16, TMEM186, PRND, PLSCR3, MOB3A, NCSTN, RGS3, DNAJC16, TPPP3, PIGL,
PRG3, CFAP410, GALNS, SLPI, LYRM2, POU5F2, TCEA3, TMEM128, UBE2A, FLNA, TSLP, CNOT10, MC3R, TMEM150B, MACIR, MED7, SQSTM1, CMSS1, CIAO3, AIF1L, FSCN3, SFXN2, KCNMB1, NAGA, CRYZ,
TMEM185B, CHIA, OR4B1, CMTM8, MYCBP, CFAP68, UGT2B28, NTRK2, CYP21A2, OCSTAMP, HTR3B, SLC33A1, MATN4, ELOF1, EMC6, MIOX, FAM53A, LRRC42, ART4, MROH7, SCARB2, LCN2, ANGEL2, CNN2, MYCBP2,
ADPRH, CTNS, RBM17, CDX2, SLC5A11, OXLD1, CDH4, NOC2L, PSMA8, IGSF1, LYSET, FAM227A, CYP1A1, PPOX, LOX, MRPL43, LRR1, CRYGS, PKHD1, SLC35E4, OR4K1, RFX1, IL27RA, PITHD1, ZNF354A,
PRKG2, PSD, SDCBP2, UBL5, RPS3, BATF3, CARMIL3, CINP, VCPKMT, EPM2AIP1, CNIH2, PSMB4, KLHL5, SMC1B, LRRC10, CCNB1, ARMCX3, GLO1, MYCBPAP, SLC29A3, DAPK2, SFT2D2, PGM2, MTHFR, SURF4,
HCK, BIRC5, LIN54, ZNF410, WDR72, GABRQ, ALPG, FGF23, CDK20, RNF170, ASB6, EID2B, ZSCAN20, TRIM27, L2HGDH, FCGR2A, RSU1, SCAMP4, POLR1D, TEX28, STXBP2, ATP1B1, ENKD1, NDUFV3, MED27,
ASCL2, SIRT4, NSMCE1, PTDSS2, FCER1G, FBXL20, HSD3B1, USB1, RBBP8, TRIR, NMRK1, SMIM14, NOP58, SCN7A, PLSCR4, ADAT1, DRAM1, SIGIRR, ECEL1, GHRH, LOC101929327, CNPY4, WDR46, CYP24A1, CTDSPL2,
BEGAIN, ERN1, CXCR2, LIME1, CD4, DCXR, DHFR, HSD17B13, RIOX2, TENT5A, PIERCE2, GLYR1, CD44, RPL37A, NUP88, CD96, ITGB5, OTOL1, RCC1, ZNF580, MRPL24, SAMSN1, GTF3C2, NXPH3, FHAD1,
MS4A8, PCBD2, INTS3, HNF4A, HYCC1, MCMDC2, MTMR9, NLE1, FGD6, TYR, PHKB, TMEM183A, C19orf47, NDN, LRRN4CL, MAP3K1, OAF, MTNAP1, XXYLT1, PAFAH1B2, STAG1, SLC5A9, BAZ2B, DPYD, INSL5,
DYRK1A, MBL2, CCNB2, SPACA4, PTS, AADAC, NENF, HM13, METTL21A, TMEM89, RPS10, SLC17A2, PTBP1, NDUFS3, PSAP, THAP2, ERCC8, BTLA, ABHD5, KERA, UFSP1, DCAF12L2, BTNL2, CLCC1, TSPAN10,
CSTF2, CTSV, MOB3B, NUDCD2, GOLPH3L, SFSWAP, CD63, PHOSPHO2, FASTKD5, EFHD1, G3BP1, RAB27B, TMC4, TRDN, ARPC1A, PTPRO, WFDC8, KLHL36, RPL8, TMED3, DCDC2, SLC67A2, MCM4, RAD51AP1, YME1L1,
SEMA4F, TMEM208, EIF4A2, CETN3, DDX31, ADAMDEC1, BEX1, GHRHR, INTS8, EGFL7, MOGAT2, H2BC4, RNPC3, FOXD4, RIOK3, GLMP, METTL2A, CDH13, GASK1A, TNFRSF8, AVP, METTL22, ATP13A4, CALB1, TNXB,
SLC25A35, BSPRY, TMEM9B, LY9, TUBAL3, STX3, CDK5RAP3, ESRP1, TBC1D10A, EMCN, DEGS2, THBS3, TMEM106C, NATD1, JAM3, DMTF1, CHTF18, PFKL, DUSP26, PKP3, DERL2, RDH16, DCAF7, CACUL1, RALGPS2,
ACTL7B, CD5L, FSCN2, SRSF2, PLEK2, ETFDH, SEC61B, IFNAR1, PMCH, ANO1, PRDM6, EIF2B2, ZDHHC4, RRP12, CXCL13, CROCC, MACROD1, VKORC1L1, SLC35F6, IL1RAPL1, SLC6A19, NECTIN2, GALM, HDGF, LRCH2,
ODF2L, STON1, YTHDF2, MTTP, ADAT2, KCNA5, IFT27, SDS, RPL19, PELI1, CD320, ARL10, MTERF4, SNRNP70, PACRGL, SCNN1A, SLAMF7, LUC7L, GHSR, TMEM80, CRLF2, ITGA10, SOX12, GJB5, VILL,
ILF3

Low expression (614):
CDK5, SLC25A13, MROH6, FMR1, POLR1E, RPS19BP1, ZKSCAN3, LRIG2, PCDHB3, FBXW7, MCU, TMTC2, PROS1, C15orf61, TCHHL1, RHOBTB1, TMED5, PAX5, SFMBT2, FGF21, MBD3, TRIM14, KLHL38, TRMT2B, PRPF40B,
AFAP1, DCAF6, PTPRE, ANKS1A, CRYBB3, GID4, COL18A1, RGS6, FGF5, DIAPH3, SLC35C1, MAP3K13, ACTR6, MINDY3, CPEB3, RASSF5, PDE12, HEATR3, FN3K, FBXO27, HOXB5, CDH19, INPP5J, TECRL, SORD,
ZNF526, TLK2, PCK1, ZBTB42, PSPN, OSBP, STK39, CHM, INPP5E, VGLL3, GLS2, TAF1B, PANX2, SPHKAP, JMJD4, ZSCAN30, PC, GPR158, IL17A, APOL2, RGS7BP, MGST3, SHROOM2, KCNS2, TULP1,
FIZ1, EEF1AKMT2, CDK11A, TTC9, CACNG7, RAB11B, C11orf87, HIPK4, PITRM1, RHOU, LOC101928220, TIMM10, CAP2, SGCA, LGI2, ST3GAL5, CLMP, CCDC43, NDUFV1, TLCD2, PURB, KHDC4, C4orf36, CXXC5, TP53INP2,
SYNDIG1, KDM3B, ARPC2, TJP1, UNC79, POFUT4, PSME4, TNKS, YBX2, REEP1, PLCH1, TBC1D5, IL13, GCNT3, LDAF1, RASL12, THEM6, CHLSN, EHD3, RPF1, KLRD1, STARD6, ADPRHL1, SEMA3E, TAX1BP3,
NKIRAS1, HAPLN1, YWHAG, GRIN1, KRT222, OXR1, SS18L2, GTPBP3, SPA17, KCNC3, PPP3R2, NXPE3, CKM, STAT2, NAA50, TBX20, PDS5A, ASB13, ATP5MJ, IGF1R, IFT20, FABP2, UQCRHL, RAI1, PYGO1,
CD207, SLC75A1, SYT7, UBE2E1, ASB10, SAMM50, TCEAL5, KLF13, ZNF326, TTC16, TRIM23, ZBTB17, FKBP8, KIF27, JPT2, KLK14, WNK4, PRRT3, CORO6, TBL1XR1, LIN7A, FAM131B, SFMBT1, ATP5MG, TAMM41,
VWC2L, STAR, IER5L, HMX2, JPH1, AHDC1, DDIT4, TMEM177, CNOT11, RAPGEF5, NRIP3, NAPG, KIT, CFAP57, HAPLN2, PTPN21, TMEM98, TBC1D9, KIAA1217, MICALL1, TRNP1, PARP1, CEP76, WDFY2, CRPPA,
DHX38, CCDC60, CDK16, ASXL1, CAMK1D, TRIM16, CEP152, PLAG1, CCDC85B, UBE3C, MRS2, PTK7, EIF2A, ZBTB6, C18orf32, NCAPD3, COX14, FNDC5, DGKE, MAX, RAB4A, DEXI, ZAR1, KRT16, WARS1,
GNAT3, MYO18A, INTS6, TRIM37, TLK1, SLC3A2, SACK1D, ATG14, MRPL33, LPCAT2, IFNA4, TPCN1, RAB11FIP5, TFF1, PIH1D1, KCNJ1, KLHL12, VAX2, SGF29, ASB11, SF3B4, QTMAN, MRPL54, NLN, IPO8,
TREML2, USP42, NABP1, ST13, PKLR, TRADD, GXYLT2, LATS2, RABEP1, MPHOSPH8, TRNAU1AP, PCDHA13, MBLAC2, MFAP3L, EIF1AY, KCNA1, PGAP3, ARHGAP10, JMJD6, LOC100129520, PRSS35, ARHGAP44, TMEM26, PYGO2, C1orf216,
LZTS2, YRDC, HSD17B7, RMP64, SGK2, IRF2BPL, PPHLN1, TMC2, DDX1, FURIN, MECR, TMEM8B, DPM1, MYPOP, MLLT10, PSIP1, CREB1, KCNK6, PRDM2, MDGA1, CCNI, TIGAR, IPO7, PPM1J, PI15,
GIPC2, CPLX1, YES1, HAAO, LTB, H4C16, RPGRIP1, CYTH3, KLRG1, MESP1, RASSF3, RAB37, TSEN15, SCN8A, NUP85, GALNT6, UBASH3B, KRT12, MFAP4, NUDT19, ATXN3, PTTG1, GDPD5, MTHFS, ST3GAL6,
RTN4R, TECPR2, GNAL, ZNF606, MOB4, PTGES, STRIP2, PPIB, MSH2, LYST, SUPV3L1, LRRC59, LYPLA2, GRID2IP, IFIT2, MLLT6, NDRG4, RECQL, PATL1, HEXA, ACKR3, H1-0, MSANTD4, ACER2, PGP,
CSNK1A1, MNAT1, RNFT2, FBXO34, PCDHA6, KCNJ11, GLRX, WDR36, C16orf90, PTPN4, EHBP1, PSMB3, GLT1D1, ZBTB38, NCBP1, SERTAD1, GPR160, ATG9A, CCSER2, CFAP126, ARPP19, PISD, PPP1CB, CENPU, UBALD2,
MAPK8, CBLB, MGAT5B, EN1, SMIM12, PMEL, OR13D1, UBAC1, UPK1A, SUN2, ZNF212, ZNHIT1, GPBAR1, KLF10, RYR1, POP7, KCNAB3, SRARP, ORC2, CYP2C18, ASAP2, IFFO1, TFIP11, AGK, GSAP,
DOCK9, SCRT1, CNTRL, LRRTM3, ZNF592, SUPT16H, LPCAT4, NUP188, ACBD5, SGTB, LIN52, MRPL49, C1QTNF12, TRPC3, SPSB3, AHNAK2, OR11A1, EVI5, CLTC, NRN1, ZNF804A, PIP4K2C, PCDHB8, KCNJ14, ORC1,
STXBP4, C6orf120, SYT12, TUFM, DDX25, MON1A, PCYT1A, UGGT1, RNF146, FOXI2, ERRFI1, MTCH2, SCIN, PXMP4, BABAM1, PDE4A, KHDRBS1, MAP1A, EXTL2, ASAP1, HOXC5, SLC12A6, ST8SIA5, TPR, KMT2A,
TPI1, FANCA, FSAF1, BMS1, STAM, CNGA1, NAXE, CFAP69, RNF145, NUMB, JSRP1, RANBP1, RHOT1, CTSW, BORCS8, FBXO33, E2F8, CERK, PAX1, PEX5L, SNX32, TRAK1, ADRA1D, SMIM7, GSPT1,
SF3B5, NSMCE2, SLC50A1, LOC100132146, PPARGC1B, LNX1, ACYP2, SLC29A4, COIL, JAKMIP2, KLHDC7A, NSMF, SCAMP2, TRDMT1, PPP2R2D, GUCY1A2, TM4SF1, EML1, GPCPD1, OGFRL1, FES, MPHOSPH9, PLAU, MRPS18A, RNF43,
ALLC, TTC28, RRP9, TMEM178A, TRIM9, RAPGEF2, WNT5B, CBR4, TMEM151B, TBC1D31, PURG, GOT2, USP31, MSRB1, VIPAS39, FBXL18, BRAF, EPOP, PAX6, ZNF397, PDHX, CCDC174, PIGO, MAP1LC3A, KDM7A,
HNRNPK, COX6A1, OLA1, STEEP1, TMEM170A, PIGM, IRAK1BP1, MRPL3, LHPP, RAPGEF1, LARP6, NDUFA10, PSMC1, DMRTA1, ADARB1, IMPA1, PRMT9, RNF34, OARD1, CADPS, SCN1A, TMEM42, ZDHHC8, SLC25A40, ELAVL2,
HECTD1, CSGALNACT1, BCOR, NGRN, PRKCB, PTPRJ, VIRMA, SDR9C7, ZFTRAF1, TDP2, DYNC1LI2, GPRIN3, MYO5A, NACC2, YTHDF1, KCTD18, CCDC88A, SLC45A1, UBE2G1, C3orf18, NEK6, UIMC1, MEF2A, CEP43, CACNG3,
DDX59, RNF220, ATP5MK, PDZD7, CASP16P, RASGRP4, CADM4, CCDC39, MUC5B, AFG1L, DHPS, ABHD17A, MAP1LC3B, POU3F4, RCBTB1, NMNAT2, POLDIP2, UGCG, SNCB, DPY19L1, EIF3J, SELE, SCN1B, SLC7A2, ENO3,
NDUFB6, MRTFB, PPP1R1B, HAUS3, MEIS2, PPTC7, CCDC17, LAMA5, GRIN2A, PPP2R2A, PALS2, SPATA46, ODR4, HACE1
